GPT2
Homo sapiens, miEAA, NPInter mature

microRNAs (7):
- hsa-miR-1229-3p
- hsa-miR-329-3p
- hsa-miR-548p
- hsa-miR-10b-3p
- hsa-miR-3180-3p
- hsa-miR-589-3p
- hsa-miR-221-3p
